Transcription factor: PEG3 (paternally expressed 3)
Species: Homo sapiens
Database: ChEA3 tissue library, other lower GI
Content: genes co-expressed with the factor in samples of this tissue

Co-expressed genes (300):
MATR3, ZNF644, CLASP2, RIF1, CCDC88A, MIB1, LRP6, ZNF678, PTBP2, ZNF594, HFM1, PCM1, PPIP5K2, RTTN, ZNF638, RARB, RBM12, HECTD1, N4BP2, CAND1, SP3, PYGO1, HECTD2, ATF7IP, TBL1XR1,
KNTC1, RP11-536C10.3, RAD21, DCP2, RCBTB2, MSH6, SAMTOR, ZEB2, CPSF6, ZBTB37, PDE5A, UBE3A, ADGRB3, OGT, STOX2, ACVR2B, DICER1, INPP5F, DHX15, TET1, TAS2R31, PGAP1, XPO1, NLGN1, FLRT2,
CASD1, ZNF518B, FUBP1, ZZZ3, ZC3H11A, ADGRL2, ZNF484, SENP6, SMAD5, SMARCAD1, CNTNAP2, LRRN3, ZIK1, SP4, DMTF1, SMAD4, LIFR, TOGARAM1, UNC5C, INTS6L, ZNF711, ZC3H11D, ZMYM2, ANKRD50, ZGRF1,
HACE1, BRWD1, AQR, ZFP62, DYRK1A, TPR, OGN, STAG1, USP37, RLF, SEMA3D, RO60, SNX13, TAS2R64P, BMPR1A, TET2, XPO4, DYNC2H1, ZNF627, SPRED1, ZNF84, MED13, RP11-491H9.3, ST6GALNAC3, PTAR1,
RBM26, NEXMIF, ZNF354C, SF3B1, ZNF207, DZIP3, NHLRC2, NOVA1, AC019070.1, ADGRL3, TOPBP1, SLITRK2, ZNF148, NUP58, RPL17P19, ZNF334, PPP1R12A, POU2F1, ZNF300, GPRASP2, CHD1, CHML, ASCL1, RP11-342L8.2, GPBP1,
BCL2, TAS2R15P, MGA, TMEM168, RP11-797J4.1, NUP133, SLITRK6, HNRNPA1P29, TOP2B, ZNF12, PRDM5, RICTOR, ZFP1, ZBTB44, ZNF227, KITLG, ARID2, HNRNPLL, NCBP1, AC073052.1, SEPTIN7, NCAM2, TAS2R19, FMNL2, PCNX4,
KLHL4, ZNF286A, ZNF510, MRPS30, ARHGAP5, ZNF300P1, RLIM, CCDC14, RALGPS2, MED23, EPC2, G2E3, CNTNAP3B, ZNF451, CDK6, KLF12, AGTPBP1, PLAG1, EML5, NUDT4, PDS5A, G3BP1, KCNT2, SESN3, RP11-777B9.1,
ATF2, LRRTM3, ZNF519, ARHGAP19, WNK3, XRCC5, MSH2, BRCA2, ZNF776, KANSL1L, STAG2, NUP205, TPP2, ARL5B, LNPEP, UHRF2, RAP2A, RP11-673D15.8, PKIA, ZNF780B, CEP85L, BCLAF1, RP11-311B14.1, DNA2, SMCHD1,
MAGEE2, PHF3, APPBP2, ZNF280D, CDC7, MAP4K3, MBOAT2, TMPO, FIGNL1, MON2, RBM12B, LATS1, ZYG11B, ZNF736, MAP2K4, KLHL11, PDE7A, PTPN4, RP11-479F13.1, RBL1, POLA1, ZFR, TIA1, ZDHHC17, HS6ST2,
TRIM23, MARCHF7, FANCM, WDR3, ARHGAP28, ZFYVE9, PPM1L, PHACTR2P1, TUSC3, ACAP2, EPHA6, KIDINS220, PPP6R3, BRAF, GYPB, RAPGEF6, NSD3, TMEM106B, PUS7L, BLTP1, PIK3CA, FBXL4, SPAG9, UBA6, CEP170,
BRIP1, DCAF16, PTPRD, PCDH18, ZMYM1, GPSM2, WDR36, ZNF441, PIK3C3, ZNF45, NUP54, DDX17, ALG10B, MLH3, TMEM131L, ZNF709, TAS2R30, ZNF254, AP000866.1, CH17-64J14.4, NRXN1, GPR22, HINT2P1, DOK6, TRIM33,
RC3H1, ZBTB41, NEDD1, CENPI, IPO11, ZNF17, RALGAPA1, HLTF, PHIP, VPS54, HCFC2, NUP160, BRWD3, SEMA3C, KLHL15, ROBO2, DHX9, RP11-5N19.3, KLHL7, EPM2AIP1, ZDBF2, GAB1, RBMS3, ZNF235, RNF169
